viral RNA genome replication (GO:0039694)
Homo sapiens, miEAA, GO Annotations indirect mature

microRNAs (65):
hsa-let-7b-5p, hsa-let-7e-5p, hsa-miR-100-5p, hsa-miR-106a-5p, hsa-miR-106b-5p, hsa-miR-10a-3p, hsa-miR-1180-3p, hsa-miR-1255a, hsa-miR-1255b-5p, hsa-miR-125b-5p, hsa-miR-1277-5p, hsa-miR-1296-5p, hsa-miR-142-5p, hsa-miR-17-5p, hsa-miR-190a-3p, hsa-miR-20a-5p, hsa-miR-20b-5p, hsa-miR-21-5p, hsa-miR-218-5p, hsa-miR-222-3p, hsa-miR-2681-3p, hsa-miR-30c-1-3p, hsa-miR-30c-2-3p, hsa-miR-320a-3p, hsa-miR-34a-5p,
hsa-miR-3609, hsa-miR-3681-5p, hsa-miR-3682-3p, hsa-miR-3691-5p, hsa-miR-382-5p, hsa-miR-3936, hsa-miR-3941, hsa-miR-423-5p, hsa-miR-4321, hsa-miR-466, hsa-miR-4672, hsa-miR-4724-5p, hsa-miR-4738-3p, hsa-miR-4773, hsa-miR-4787-3p, hsa-miR-4796-3p, hsa-miR-490-3p, hsa-miR-5011-5p, hsa-miR-519d-3p, hsa-miR-526b-3p, hsa-miR-548ah-5p, hsa-miR-548at-5p, hsa-miR-5580-3p, hsa-miR-5590-3p, hsa-miR-561-3p,
hsa-miR-5681a, hsa-miR-595, hsa-miR-615-3p, hsa-miR-6731-5p, hsa-miR-6744-5p, hsa-miR-6768-5p, hsa-miR-6788-5p, hsa-miR-6849-5p, hsa-miR-6871-5p, hsa-miR-6878-5p, hsa-miR-7846-3p, hsa-miR-8085, hsa-miR-922, hsa-miR-92a-3p, hsa-miR-93-5p
